Terpinen-4-ol
Homo sapiens, Probes & Drugs

Targets (5):
- ACHE (acetylcholinesterase (Yt blood group)): inhibitor
- IAP: degrader
- NFKB1 (nuclear factor kappa B subunit 1): degrader
- NFKB2 (nuclear factor kappa B subunit 2): degrader
- XIAP (X-linked inhibitor of apoptosis): degrader
